microRNA set: positive regulation of coagulation
Species: Homo sapiens
Database: miEAA, miRPathDB GO Biological process mature

microRNAs (2):
hsa-miR-153-3p, hsa-miR-224-5p
